# Smith-Mccort Dysplasia

Organism: Homo sapiens
Source: Harmonizome dataset DisGeNET Gene-Disease Associations
Set type: disease
Association: gene-disease associations curated from genetic association studies
Measurement: genetic association by data aggregation from genome-wide association and other genetic association studies

An osteochondrodysplasia characterized by short limbs and a short trunk with a barrel-shaped chest and caused_by homozygous or compound heterozygous mutation in the DYM gene on chromosome 18q. (Human Disease Ontology, DOID_0060247)

Genes (57):
ACTB, ADAMTS9, AGT, AHSA1, AIMP2, AKR1C4, APP, BMP2, CALD1, COL15A1, CRABP2, CRK, CSF3, CXCL17, DYM, ELN, GATA6, GRAP2, HGF, IFNG, IL10, IL1B, IRF4, IRF8, KL,
KLF4, KLF5, LMOD1, MAPK1, MAPK14, MEOX1, MGP, MYADM, MYH11, MYOCD, NOTCH1, OLFM2, PGR, PIN1, PODN, POLDIP2, PTEN, RAB33B, RBPJ, RNF19A, RUNX1T1, RUNX2, SPP1, SRF, TAGLN,
TCF21, TGFB1, THBD, TLR9, TNF, VCAN, WTAP

Link: https://www.disgenet.org/browser/0/1/0/C1846431
